Organism: Homo sapiens
Source: Harmonizome dataset PhosphoSitePlus Phosphosite-Disease Associations
Set type: disease
Association: protein-disease associations where mutation of phosphosite on protein is implicated in disease
Measurement: association by literature curation

Genes (10):
- AKT1 (AKT serine/threonine kinase 1)
- ATP5F1B (ATP synthase F1 subunit beta)
- GSK3B (glycogen synthase kinase 3 beta)
- GYS1 (glycogen synthase 1)
- IRS1 (insulin receptor substrate 1)
- MAPK1 (mitogen-activated protein kinase 1)
- MAPK3 (mitogen-activated protein kinase 3)
- PRKAA1 (protein kinase AMP-activated catalytic subunit alpha 1)
- RPS6KB1 (ribosomal protein S6 kinase B1)
- TBC1D4 (TBC1 domain family member 4)

Gene set: type 2 diabetes
disease cluster belonging to disease group metabolic (Genetic Association Database)
